Organism: Homo sapiens
Source: Harmonizome dataset TargetScan Predicted Nonconserved microRNA Targets
Set type: microRNA
Association: target gene-microRNA associations predicted using nonconserved miRNA seed sequences
Measurement: association by computational motif search

Genes (653):
CMKLR2, GNG11, RAB11FIP2, ZFP42, LHFPL6, MAN2B2, DNAJC25-GNG10, MTMR6, MISO1, TSPAN13, RUFY3, ARL15, JAGN1, GNG10, MC2R, GJA5, MPP7, FGF5, PTCHD4, LANCL3, KLK7, DPH3P1, POU5F1, CHODL, BICD2,
N4BP3, TJP2, COMMD10, MTFR1L, ST6GALNAC3, ARB2A, TRIP11, PDK3, UBE3A, TUBB1, CCDC62, PTCH1, CAMK2B, POU5F1B, CRTAP, OAT, ECI2, KCNK6, NDNF, ATXN7L2, ZFP57, GPN1, SLITRK4, OARD1, ANTXR2,
GADD45A, JCAD, BLOC1S5, SAMD9, C1orf35, PTPRR, TRMT6, COL17A1, LRRC49, GXYLT1, CDC14A, SNAPC5, G0S2, PCYT1B, AASDHPPT, EML5, SLC1A1, ENSA, CAAP1, FECH, ZNF106, EEF1AKMT1, TMEM106A, HAS2, ACVR1C,
WASF2, PANK2, VXN, TRIL, STX2, SPANXN1, CEP126, ABCC3, NAGK, LGALSL, TEC, CA5A, TMEM25, MYBL1, ANO2, HYDIN, ZNF266, UPRT, STK17A, SIK3, LBR, CCR3, PMM2, PPM1N, ANKEF1,
EVA1C, CYP2A6, EPHX3, SLC39A1, SOX17, SLC28A1, UBIAD1, TVP23C, LTAP1, ITK, SLC25A19, SAXO6, MKS1, RASSF3, OXR1, FCGR1A, SMIM7, PLEKHA5, GOLT1A, TNFRSF9, GLI2, CCL13, CEACAM1, ST7L, PALLD,
C1orf74, PPIL1, JRK, ZSCAN32, SPA17, TMEM207, TAC1, MPPED2, MS4A7, SLIT3, DDX20, MUC21, WDHD1, RBBP4, KIF23, ZNF25, RAPGEF5, ATP6V0A4, PARP1, MBIP, PITPNB, OR9Q1, SHLD1, FXYD4, ERBB2,
MS4A3, GSTCD, FBXO45, XPNPEP1, CTSV, PAPOLB, ZKSCAN7, OMD, TRIM44, FAM89A, F2RL2, DUSP10, MFAP5, BTNL3, WNK1, ATP1B3, SH3D19, CT62, ULK2, FAM13C, ATP8A2, ZNF529, FAM20A, TLK1, PHETA2,
PHACTR2, OPTN, BEST4, KRT34, PCMT1, KNG1, DMRTB1, RAD54L, GPAT4, IDO2, GABRG3, ZNF324B, MEOX1, CARINH, ZNF45, KLF17, SPDYE3, CEP41, PARP14, CHST4, FLJ44635, LYPD1, SPCS2, ACTBL2, RASSF5,
DR1, MFF, PPIE, ZGLP1, USP35, PIGU, DGKD, P2RY6, GLIS3, YTHDF3, GJD3, BRD7, TMEM179B, MSRB2, KCNAB2, C5orf22, MAK16, NAV1, STIMATE, CCL19, ITSN2, VWA3A, TIMM10B, SMIM20, GCOM1,
TECPR1, RAD51B, UGT3A1, ACP3, PPP1R15B, BRCA1, DBF4, RAPGEF6, DISC1, KIAA1549, SORD, MFRP, ITGB1, TMC8, PLD2, SDK1, CTSL, TCF21, BMF, ARL14EP, RAD52, EIF2B3, ECE2, NDRG1, CTR9,
EFCC1, MYOCD, BLTP3B, ADGRF5, PRPF38A, MRPL11, AVPR2, NDUFA6, RAB13, SLC60A1, DMTF1, TM4SF18, PPP6R1, PTPRH, AFDN, RPS6KA4, TSEN34, ERGIC1, CD101, CDC23, SIDT1, SACK1H, NLRC5, DMKN, TIMM8A,
C10orf55, BARX1, BCL10, GRK4, FGB, MAP1A, SCN11A, ZNF561-AS1, CRK, CD244, RHOF, ZNF208, SDR9C7, SLC5A7, THAP12, CD164, C20orf202, C2orf68, RAB17, DUSP28, NPSR1, CAB39, KHDC3L, F11R, SIN3B,
ZDHHC23, SERHL2, WFDC13, SAXO2, DROSHA, AP4M1, PICK1, MAPK12, WDR33, ZNF737, MXRA5, MUCL3, BAHD1, RANGRF, CD274, AGA, KAZN, MED26, TOR1AIP1, CCDC184, ICAM1, ARHGAP11A, NUB1, SFRP1, ATP2B3,
FBXO47, FREM1, PAFAH2, TNFSF13B, GAN, SERPINA7, AMIGO1, IQCE, FOXI1, NOS3, ACTC1, NR1I2, MR1, CES4A, MTR, RBCK1, UBQLN4, DLAT, IQCC, CUL3, TUBGCP2, SOAT1, PCP4, CTSO, ANGPTL8,
DYNC1LI2, MOSPD1, HMGN2, AK9, SPDYE1, SPDYE5, VENTX, CDK5RAP3, HLA-DQA2, MYLK3, NEK5, HPSE2, CALML4, TMEM132C, POTEM, G6PD, AMER1, HEYL, TENT5A, STMN1, DTHD1, OAS2, UBA7, CAPN14, TRIM14,
HCFC2, IFT20, ADAMTS15, BYSL, ZNF491, CDK9, CNNM3, DDN, POP1, DNMT3A, RHOBTB2, PTPRO, LINC01565, PNPLA4, B4GALT6, TMCO1, ENOSF1, RNF41, KIF2C, USP38, INMT, CC2D2B, SNAI1, PRKX, TAF1,
SPRED2, PHC2, SIAH3, C2orf15, CUEDC1, KLHL3, CCDC69, KIAA0825, PF4V1, FKBP1B, SLC7A6OS, KRT36, KDM1A, PPP1R3C, SMIM43, SAR1B, SPRYD4, HRAS, PPP1R12B, CSNK2A1, LRPAP1, RGS13, PSMA4, CYP4V2, GORASP1,
CERS3, NIPSNAP3B, PARD6G, RALGDS, PADI3, TMEM201, LBX2, ROGDI, PLEKHG3, FAM110D, ATXN1L, GRM7, GAS7, TBC1D26, SNRPE, PPIL2, KCNJ16, POLR2M, CALD1, HMOX1, ANKLE2, AKAP17A, C6orf89, ITPRIPL1, RNF122,
EXOC7, RRM2B, PMPCB, BICRAL, GALNS, MCM5, PRDM7, PKP1, TOR1A, THAP3, SLC25A37, B4GALNT3, TNFSF14, TRAM2, LPIN3, BOC, CELF1, C19orf44, QTRT1, CCDC140, GBP3, SIK1, GHR, SPATA12, ABLIM3,
PPP1R11, RHOBTB1, BATF2, CCDC170, PDRG1, GFOD1, MRPL57, REEP2, GGA3, NUDT2, TRIM66, IL17A, STAT2, CARF, NEU3, HELZ2, CYSLTR2, SLC41A3, GFRA3, TMEM101, ANKRD50, C1orf116, KCNT1, SLC18B1, RNF215,
ZC3H11A, ATP6V1G1, PRH2, PLPPR1, INPP5E, SELP, SETD5, VIPAS39, LFNG, UCP3, RNF150, ZNF790, ERI1, TTC7A, ASIC4, PPM1A, ZNF81, DNAJC15, RNF112, APOBEC3F, POC1B, SAT2, OCLN, MIA3, TMEM179,
WBP1L, NLGN3, NACC1, DSG3, NMNAT1, CACYBP, FCGR3A, FCGR3B, PLXNA4, CA12, SHE, SHC3, CR2, C16orf82, SLC22A13, ATG13, PIGN, RSPH6A, NPC1L1, CXCL6, ASCC3, ATP1A2, CCBE1, CCT7, RNF212,
SNX10, TAOK2, CDKN2B, THNSL1, CPB2, WIPF3, NUPR1, A4GALT, COLEC10, MAP7D2, CDKN1B, PGK1, SACK1A, ARSD, SHROOM4, PATL1, MAGI3, MTRES1, DYNLL2, CACNB1, ARL1, CA7, ANKRD27, ARPP21, LEFTY2,
PCDH17, AP1AR, SORCS1, GDAP1, LINC01587, PFKFB2, PODN, NICN1, NR2F2, DPP10, SH3KBP1, PAQR7, NACC2, DRD2, SPINT1, LMO3, NUP62CL, IFT38, TLE4, SNX20, EXOC4, AXL, GFAP, RND1, TRMT5,
PLEKHA8, CXCL10, ARHGEF26, PLRG1, RIC3, EDN1, GOLPH3L, RNF43, TRIM50, SLC30A6, TIMELESS, CLMP, TBX18, ZNF229, EML6, ACCS, TPD52L3, FAM229B, PLPP2, ZC3H12B, HLCS, OCRL, CFAP57, ZNF20, CCR6,
MAGEF1, QSOX1, RHBDL2, KAT2B, PPP5C, MLLT6, UQCR11, TAFA1, SLC25A27, CLIP4, FOXI2, MMS22L, ADRB2, LEKR1, AMOT, SHCBP1, VWA8, BCO1, MGAT2, SPEG, CALHM1, WIPF2, WHR1, SEPTIN9, LUZP1,
PLEKHG4B, CYB5R1, PARD3B

Gene list: hsa-miR-3667-3p
Link: http://www.targetscan.org/cgi-bin/targetscan/vert_70/targetscan.cgi?mirg=hsa-miR-3667-3p
